negative regulation of myeloid cell differentiation
Xenopus laevis, Gene Ontology annotations

Any process that stops, prevents, or reduces the frequency, rate or extent of myeloid cell differentiation.

Identifier: GO:0045638
Synonyms: down regulation of myeloid cell differentiation; down-regulation of myeloid cell differentiation; downregulation of myeloid cell differentiation
Parent terms: is a negative regulation of cell differentiation; is a regulation of myeloid cell differentiation
Regulates: negatively regulates myeloid cell differentiation
Child terms with annotated genes: negative regulation of myeloid leukocyte differentiation (8); negative regulation of erythrocyte differentiation (1); negative regulation of megakaryocyte differentiation (2)
Aspect: biological process
Evidence codes: ISS sequence or structural similarity

Genes annotated directly (1):
- skic8.L (SKI8 subunit of superkiller complex L homeolog): acts upstream of or within, ISS

Further genes annotated to more specific terms (11):
fbxw7.L, fbn1.L, prmt1.L, fbxw7.S, tmem178a.S, ventx1.L, qki.S, prmt1.S, fbn1.S, qki.L, gpr137b.L
